Vertebral artery tortuosity
Homo sapiens, Human Phenotype Ontology gene annotations

Abnormal tortuous (i.e., twisted) form of the vertebral arteries.

Identifier: HP:0033981
Synonyms: Tortuous vertebral arteries
Parent terms: is a Arterial tortuosity; is a Abnormal vertebral artery morphology

Genes with this phenotype in their diseases (3):
- COL5A1 (collagen type V alpha 1 chain): Multifocal Fibromuscular Dysplasia (OMIM:619329, 4/4)
- KLHL20 (kelch like family member 20): neurodevelopmental disorder with early-onset seizures, facial dysmorphism, and behavioral abnormalities (OMIM:621390, 1/1)
- EMILIN1 (elastin microfibril interfacer 1): arterial tortuosity-bone fragility syndrome (OMIM:620908, 1/1)

Genes in whose patients this phenotype was looked for and not seen (1):
- SMAD2 (SMAD family member 2): Loeys-Dietz syndrome 6 (OMIM:619656, 0/2)
